Brooke-Spiegler syndrome
Xenopus laevis, Alliance of Genome Resources disease annotations

A skin disease that is characterized by the development of several types of tumors from the skin, has material basis in heterozygous mutation in the CYLD gene on chromosome 16q12.

Identifier: DOID:0050693
Synonyms: Ancell-Spiegler cylindromas; BRSS; BSS; CYLD cutaneous syndrome; dermal eccrine cylindroma; familial cylindromatosis
Parent terms: is a autosomal dominant disease; is a Skin Neoplasms; is a Hereditary Neoplastic Syndromes
Evidence codes: IEA electronic annotation

Associated genes (2):
- cyld.L (CYLD lysine 63 deubiquitinase L homeolog): implicated via orthology, IEA based on CYLD (Hsa)
- cyld.S (CYLD lysine 63 deubiquitinase S homeolog): implicated via orthology, IEA based on CYLD (Hsa)
